RPL13A
Homo sapiens, miEAA, NPInter precursor

microRNAs (10):
- hsa-mir-107
- hsa-mir-148a
- hsa-mir-148b
- hsa-mir-181c
- hsa-mir-181d
- hsa-mir-196a-2
- hsa-mir-26a-1
- hsa-mir-32
- hsa-mir-320a
- hsa-mir-421
